Transcription factor: FOXO6 (forkhead box O6)
Species: Homo sapiens
Database: ChEA3 tissue library, skin
Content: genes co-expressed with the factor in samples of this tissue

Co-expressed genes (300):
LHX2, KIF12, GRIK3, TMEM179, MPPED1, GLI2, CDH22, KCNH3, PCNT, MAP2K7, MYCN, RP5-1059H15.1, INHBB, RP11-352B15.5, ENTPD8, YBX1P1, SOX13, RBFOX1, CDH24, GS1-69O6.1, C1QL1, PTCH1, YBX1, WBP1, PLEKHG4B,
PCDHGB1, CBX1, GAGE12E, RPL18AP2, MMP12, RBP2, CNOT3, USH1C, HNRNPUL1, RP11-314A15.2, PCARE, NTSR2, SMARCC1, FXYD6, TCEAL5, MEX3A, GFRA3, ACRBP, UBAP2L, MARCHF11, CBFA2T3, DDX39B, ISX, IQSEC3, SEMA6C,
MTATP8P2, PKDREJ, LGR5, SPPL2B, GLI1, GNAS, RP11-123G9.1, NOTUM, LMX1B, CTD-2012B7.1, RP11-551L14.7, AQP10, SAFB, PRRC2A, SCAF4, RP5-875O13.7, ATOH1, GABRD, GIT1, ATXN2L, HEPACAM2, FAT3, DACH1, QRSL1P1, ATP2B3,
OR5BH1P, NHLH1, SNHG32, CHRNB2, CCER2, TOMM22P6, USH2A, SEZ6L, MTA1, CNTN2, DAGLA, CARS1P2, SF3B2, WNK1, SNRNP200, CDHR2, UNCX, SMARCB1, ADAM11, GFI1, SRRM2, SRRM5, POM121C, ACTN4, CPSF7,
PCDHB5, EDAR, RP4-669B10.6, PIAS4, TMEM74, XCL1, RP11-528A10.1, SETBP1, GPR156, ANP32CP, IGSF9, CREB5, GNAO1, LRP8, PITPNM2, CUX2, C1QL4, CACNA2D2, AMH, NEURL4, TAC3, ZNF653, CC2D1A, RP4-668E10.2, SFRP5,
COL9A2, HLA-DRB7, SF3A2, FOXN4, SOSTDC1, RP5-837I24.1, C1QL2, GLP1R, FNBP1L, DROSHA, TP73, GGA3, ATN1, CAD, SIGLEC20P, BACH2, BMP5, FRG2EP, GTF2I, CYP4F27P, PDIA2, RP11-797H7.1, SF3A1, ANP32A, GSK3A,
TMEM132E, FOXP4, KCNH7, CDK3, CADM4, RASD2, RP4-785G19.2, AMER1, PIP5K1A, GUCA2B, PRKCSH, PRPF6, GANAB, YY1, SLC26A7, CTD-2151A2.2, ADAMTS3, SYMPK, HIGD1AP6, GRIN1, XRCC1, KCND2, PFN1P1, AC073135.4, ZMIZ1,
KHDRBS1, H2AB2, RARA, UBAP2, VWA5B2, CHERP, BICRA, HGFAC, DCAF15, PCDHB12, TMEM25, VCX, LHX3, RP11-718L23.1, H3P6, KCNH2, NASP, CCL25, DVL3, POLD1, SORCS3, RP11-121C6.4, ERF, RP11-629O19.1, Z83313.1,
CXXC4, RP11-45M22.4, CPLX2, ADGRL1, BRINP3, SYVN1, ZSWIM9, CTC-523E23.10, GDI1, TRIM74, TFAP2B, SERBP1P4, RECQL4, DAG1, VN1R76P, PARD6A, SLC4A1, CELA2B, INPP5J, MRPS21P1, SMARCA4, RBMX, MYO1A, CLK3P2, ABCG8,
RP11-424M22.1, CRYBA2, RP3-400B16.2, HNRNPUL2-BSCL2, MTND4LP14, GATAD2B, GSG1L2, RP11-365D9.1, SNRNP70, SYN2, DKKL1, SPTBN4, ARHGAP33, RP11-248E9.7, SLC6A9, RP11-146E13.5, ZNF384, RPL7A, RXRB, ZMYM3, KRT20, GADD45G, ZFP69B, KRT8P7, ILF3,
PI4KA, MED25, TSHR, KHSRP, SRF, TMBIM7P, SAMD1, RP6-60B16.1, MGAT3, MTRNR2L2, CTD-2278I10.6, DDX11, GRM1, PRKACA, SULT4A1, C1QTNF8, GNL1, RP11-566K19.9, LINC03052, MEN1, GRXCR1, PYCR2, CDK16, CRTC2, CEP131,
TRAV40, NEFL, CPT1B, SETD1A, SRCAP, SLC6A3, VDAC2P4, MARK2P10, ZMIZ2, FANCA, NXPH4, SF1, RP1-57E3.1, PRAMEF18, HCFC1, NCOR2, RP5-1033H2.1, FAM229A, KALRN, HMX2, EDN2, FCGR2A, RCC2, ALPI, RP11-126O22.6
